# Ataxia-telangiectasia ORPHA:100

Organism: Homo sapiens
Source: Enrichr library Orphanet Augmented 2021
Set type: genes associated with a disease
Resource: http://www.orphadata.org/

Genes (101):
ACAP2, AGO3, ANGEL2, ANKRD36, ANKRD36BP2, ANKRD44, ATAD2B, ATM, ATXN7, BIRC6, BLTP1, BOD1L1, BRD10, CARF, CCDC66, CENPC, CEP192, CEP350, CEP85L, CLEC2D, CNOT6L, CNTRL, CREBRF, DDHD1, DENND4A,
DMTF1, EYS, FRYL, GVINP1, HEATR5B, HELB, HELZ, HERC1, INO80D, ITK, JMJD1C, KAT6A, KDM5A, KLRD1, KMT2C, LNPEP, MAP3K2, MDM4, MGA, MON2, MYCBP2, N4BP2L2, NIN, NIPBL, NKTR,
NPAT, NSD3, PARP15, PCF11, PCNX1, PHC3, PHF3, PHIP, PIK3C3, PIKFYVE, PSMD10P1, PTPN4, RAPGEF6, RASA2, RBL2, RC3H1, RESF1, RICTOR, SENP7, SETD2, SETDB2, SETX, SHPRH, SLFN12L, SMCHD1,
SMG1, SMG1P1, SMG1P3, SPG11, STK4, SYNRG, TASOR, TNRC6B, TTC14, TUT4, UBR2, USP34, VCPIP1, VPS13B, VPS13C, XRN1, ZBTB25, ZBTB37, ZFC3H1, ZNF224, ZNF292, ZNF37BP, ZNF417, ZNF493, ZNF708,
ZNF780B
